Organism: Homo sapiens
Source: miEAA, miRTarBase mature

microRNAs (6):
hsa-miR-550a-3p hsa-miR-4803 hsa-miR-618 hsa-miR-1255b-2-3p hsa-miR-4680-5p hsa-miR-200c-5p

microRNA set: EFHB
